microRNA set: acetyl-CoA hydrolase activity
Species: Homo sapiens
Database: miEAA, miRPathDB GO Molecular function mature

microRNAs (1):
hsa-miR-548as-3p
